# SM(d18:0/16:1(9Z))

Organism: Homo sapiens
Source: Harmonizome dataset HMDB Metabolites of Enzymes
Set type: metabolite
Association: protein-metabolite associations by manual literature curation
Measurement: association by literature curation

Genes (50):
CD1B, SMPD4, NPC2, PIGH, PIGZ, PIGW, PLCD3, PLEKHA8P1, PIGM, SGMS2, SMPD1, B3GAT1, PIGK, GLTPD2, PIGX, PIGS, PIGL, CD1C, PIGP, PIGB, CD1A, PIGF, PLEKHA8, B3GALT5, GLTP,
PIGO, PSAP, PIGN, PIGG, CD1E, ENPP7, SMPD3, SMPD2, PIGV, GBA2, PIGQ, GM2A, CD1D, PIGA, PIGC, SGMS1, GPAA1, PIGY, LBP, GBGT1, B3GNT5, CPTP, PIGT, SAMD8, PIGU

Link: http://www.hmdb.ca/metabolites/HMDB13464
